Disease: agammaglobulinemia 7
Species: Mus musculus
Database: Alliance of Genome Resources disease annotations
Description: An agammaglobulinemia that has material basis in homozygous mutation in the PIK3R1 gene on chromosome 5q13.
Identifier: DOID:0081139
Synonyms: Agammaglobulinemia 7, Autosomal Recessive; AGAMMAGLOBULINEMIA, AUTOSOMAL RECESSIVE, DUE TO PIK3R1 DEFECT; AGM7
Parent terms: is a autosomal recessive disease; is a agammaglobulinemia
Evidence codes: IEA electronic annotation

Associated genes (1):
- Pik3r1 (phosphoinositide-3-kinase regulatory subunit 1): implicated via orthology, IEA based on PIK3R1 (Hsa)
